Organism: Homo sapiens
Source: Harmonizome dataset DISEASES Curated Gene-Disease Association Evidence Scores
Set type: disease
Association: gene-disease associations by integrating evidence from manual literature curation
Measurement: association by literature curation

Genes (9):
- ABCB6 (ATP binding cassette subfamily B member 6 (LAN blood group))
- DCLRE1B (DNA cross-link repair 1B)
- DKC1 (dyskerin pseudouridine synthase 1)
- NHP2 (NHP2 ribonucleoprotein)
- NOP10 (NOP10 ribonucleoprotein)
- RTEL1 (regulator of telomere elongation helicase 1)
- TERT (telomerase reverse transcriptase)
- TINF2 (TERF1 interacting nuclear factor 2)
- WRAP53 (WD repeat containing antisense to TP53)

Gene list: dyskeratosis congenita
A skin disease characterized by cutaneous pigmentation, premature graying, dystrophy of the nails, leukoplakia of the oral mucosa, continuous lacrimation due to atresia of the lacrimal ducts, often thrombocytopenia, anemia, testicular atrophy in the male carriers and predisposition to cancer. (Human Disease Ontology, DOID_2729)
